negative regulation of constitutive secretory pathway
Homo sapiens, Gene Ontology annotations

Any process that stops, prevents or reduces the frequency, rate or extent of constitutive secretory pathway.

Identifier: GO:1903434
Synonyms: down regulation of constitutive secretory pathway; down-regulation of constitutive secretory pathway; downregulation of constitutive secretory pathway
Parent terms: is a negative regulation of exocytosis; is a regulation of constitutive secretory pathway
Regulates: negatively regulates constitutive secretory pathway
Aspect: biological process
Evidence codes: IMP mutant phenotype

Genes annotated directly (1):
- RAB33B (RAB33B, member RAS oncogene family): involved in, IMP (occurs in endothelial cell of umbilical vein) PMID:22899725
